# obesity

Organism: Homo sapiens
Source: Harmonizome dataset HPO Gene-Disease Associations
Set type: phenotype
Association: gene-phenotype associations by mapping disease genes to disease phenotypes
Measurement: association by data aggregation

An eating-related disorder in which excess body fat has accumulated to such an extent that health may be negatively affected. It is commonly defined as a body mass index (weight divided by height squared) of 30 kg/m2 or higher.. A status with BODY WEIGHT that is grossly above the acceptable or desirable weight, usually due to accumulation of excess FATS in the body. The standards may vary with age, sex, genetic or cultural background. In the BODY MASS INDEX, a BMI greater than 30.0 kg/m2 is considered obese, and a BMI greater than 40.0 kg/m2 is considered morbidly obese (MORBID OBESITY). (Experimental Factor Ontology, EFO_0001073)

Genes (213):
DUSP6, PRPF6, ARL6, FGF8, RDH12, PDE11A, SPRY4, FAM161A, BBS7, MAK, LIMK1, PRPF3, SEMA3A, CTSH, ADNP, BBS2, WT1, NDN, KLHL7, SNRPN, PDE8B, UBE3A, SPATA7, LRAT, PDE6B,
CEP164, MEGF8, RAB23, CLIP2, FLRT3, SLC7A14, GTF2IRD1, SOX3, LZTFL1, APOE, OTX2, H6PD, RPE65, DHDDS, NFIX, XYLT1, LRP5, FLII, FTO, CRX, CLRN1, BBS9, ZDHHC15, SAG, SOX10,
TRIM32, TTC8, GABRD, KISS1R, RPGR, WDPCP, EHMT1, BBS10, RGR, SDCCAG8, FSCN2, MKKS, RP1, MPST, RP2, PHF6, CUL4B, TBX3, ARL2BP, NSD1, PRPF4, CFAP418, CA4, BBS1, GTF2I,
FGF17, ZNF365, BBS5, PROKR2, NR2E3, BBS12, AKT2, IMPG2, PCARE, FEZF1, SMC1A, ELN, PAX6, MERTK, NSMF, HSD11B1, NIPBL, CEP290, BEST1, CREBBP, FOXG1, HCRT, TBL2, KIF7, CANT1,
NEK2, KCNAB2, BLK, SEMA4A, HDAC8, SOX2, TOPORS, ANOS1, PRPH2, USH2A, CDKL5, PROK2, NTNG1, MTFMT, TNFSF4, IFT27, WDR11, NR0B2, POMC, PRKAR1A, SPG11, SHANK3, LEPR, HDAC4, MAN1B1,
SKI, NTRK2, NPHP1, FGFR1, BBS4, P2RY11, DYNC2I2, RP9, HS6ST1, SNRNP200, PDSS1, CYP19A1, CNGA1, TUB, RFC2, IL17RD, RAD21, PRPF8, TBX1, PPARG, MAGEL2, PRPF31, PDE6G, FMR1, MKS1,
CNGB1, ABCA4, VSX1, SIM1, RLBP1, SLC25A4, GHR, ARMC5, BBIP1, INPP5E, FGFR3, GUCA1B, HLA-DQB1, PRDM16, LEP, PTEN, KDM6A, PROM1, CDHR1, IMPDH1, CHD7, ALMS1, EYS, PCNT, SH2B1,
PDE6A, MECP2, DYRK1B, PCSK1, MC4R, SMAD4, TRAPPC9, MOG, PRCD, CRB1, PDE4D, TACR3, TULP1, HLA-DRB1, RAI1, VPS13B, AIP, ROM1, GNAS-AS1, GATA4, NRL, KIZ, KMT2D, STX16, BDNF,
RBP3, SMC3, ZNF513, IFT172, ZBTB20, BAZ1B, CERKL, HESX1, GNAS, RHO, IDH3B, OFD1, SLC7A7

Link: http://compbio.charite.de/hpoweb/showterm?id=HP:0001513
